Compounds and their targets, Probes & Drugs
Organism: Homo sapiens

PD216828: XDH (biochemical pActivity 4.12)
GENIPOSIDIC ACID: XDH (biochemical pActivity 4.21)
HYDROXYCHAVICOL: XDH (biochemical pActivity 4.78)
Isoformononetin: XDH (biochemical pActivity 4.89); ALDH2 (inhibitor)
LONICERIN: XDH (biochemical pActivity 4.92)
PD180398: XDH (biochemical pActivity 4.99)
Kaempferol 3,7,4'-trimethyl ether: XDH (biochemical pActivity 5.01)
Salvianolic Acid C: XDH (biochemical pActivity 5.08); S (biochemical pActivity 5.42); P2RY12 (biochemical pActivity 4.81)
Fumalic Acid: XDH (biochemical pActivity 5.09)
Salvianolic Acid C: XDH (biochemical pActivity 5.12)
PD166630: XDH (biochemical pActivity 5.19)
WAY-323065: XDH (biochemical pActivity 5.24)
PD178911: XDH (biochemical pActivity 5.48)
PD008109: XDH (biochemical pActivity 5.52)
Lopurin: XDH (biochemical pActivity 5.67)
Okanin: XDH (biochemical pActivity 5.92); BRPA (biochemical pActivity 4.19); TERT (cellular pActivity 5.22)
BROPIRIMINE: XDH (biochemical pActivity 6.0)
URAT1&XO inhibitor 1: XDH (biochemical pActivity 6.0)
PD242660: XDH (biochemical pActivity 6.3)
PD181116: XDH (biochemical pActivity 6.51)
Xanthine oxidoreductase-IN-6: XDH (biochemical pActivity 6.77)
PD181077: XDH (biochemical pActivity 6.89)
LSPN451: XDH (biochemical pActivity 7.22)
Xanthine oxidoreductase-IN-5: XDH (biochemical pActivity 7.26)
PMID27841045-Compound-133: XDH (biochemical pActivity 7.28)
Xanthine oxidoreductase-IN-4: XDH (biochemical pActivity 7.53)
Xanthine oxidoreductase-IN-3: XDH (biochemical pActivity 7.58)
PMID27841045-Compound-134: XDH (biochemical pActivity 8.11)
KUX-1151: XDH (biochemical pActivity 8.19)
PMID27841045-Compound-136: XDH (biochemical pActivity 8.21)
WN1703: XDH (biochemical pActivity 8.24)
PMID27841045-Compound-137: XDH (biochemical pActivity 8.28)
Fused heterocyclic compound 5: XDH (biochemical pActivity 8.3)
PMID27841045-Compound-135: XDH (biochemical pActivity 8.48)
Azaindole derivative 6: XDH (biochemical pActivity 8.52)
PMID27841045-Compound-144: XDH (biochemical pActivity 8.55)
Febuxostat isopropyl isomer: XDH (biochemical pActivity 8.56)
PMID27841045-Compound-143: XDH (biochemical pActivity 8.68)
PMID27841045-Compound-132: XDH (biochemical pActivity 8.77)
Azole benzene derivative 3: XDH (biochemical pActivity 9.0)
